GO term: negative regulation of innate immune response
Species: Canis lupus familiaris
Database: Gene Ontology annotations
Description: Any process that stops, prevents, or reduces the frequency, rate or extent of the innate immune response.
Identifier: GO:0045824
Synonyms: down regulation of innate immune response; down-regulation of innate immune response; downregulation of innate immune response
Parent terms: is a negative regulation of response to biotic stimulus; is a negative regulation of defense response; is a negative regulation of response to external stimulus; is a regulation of innate immune response; is a negative regulation of immune response
Regulates: negatively regulates innate immune response
Child terms with annotated genes: negative regulation of complement activation, lectin pathway (2); negative regulation of natural killer cell mediated immunity (7); negative regulation of complement activation, alternative pathway (2); negative regulation of respiratory burst involved in inflammatory response (1); negative regulation of response to type II interferon (2); negative regulation of type I interferon-mediated signaling pathway (11); negative regulation of antifungal innate immune response (1)
Aspect: biological process
Evidence codes: IBA biological aspect of ancestor; IEA electronic annotation

Genes annotated directly (5):
- ACOD1 (aconitate decarboxylase 1): involved in, IBA
- CACTIN (cactin, spliceosome C complex subunit): involved in, IBA; IEA
- NLRC3 (NLR family CARD domain containing 3): involved in, IBA
- TNFAIP3 (TNF alpha induced protein 3): involved in, IBA
- TRAFD1 (TRAF-type zinc finger domain containing 1): involved in, IBA; IEA

Genes annotated directly: involved in, IEA (13):
ATG12 ATG5 BANF1 DDX39A DHX58 DRD2 DTX4 HAVCR2 NMI PARP1 TREX1 TRIM21 USP38

Further genes annotated to more specific terms (24):
METTL3, VSIG4, KLRD1, TTLL12, CNOT7, SERPING1, TGFB1, OAS3, SAMHD1, INS, TIGIT, ARRB2, INPP5D, NLRC5, PARP14, DCST1, STAT2, OAS1, SUSD4, USP15, A2M, ISG15, OTOP1, NECTIN2
